# cataract;

Organism: Homo sapiens
Source: Harmonizome dataset GAD Gene-Disease Associations
Set type: disease
Association: gene-disease associations curated from genetic association studies
Measurement: genetic association by data aggregation from genome-wide association and other genetic association studies

Partial or complete opacity of the crystalline lens of one or both eyes that decreases visual acuity and eventually results in blindness. Some cataracts appear in infancy or in childhood, but most develop in older individuals. (Sternberg Diagnostic Surgical Pathology, 3rd ed.). Partial or complete opacity of the crystalline lens of one or both eyes that decreases visual acuity and eventually results in blindness. Some cataracts appear in infancy or in childhood, but most develop in older individuals. (Sternberg Diagnostic Surgical Pathology, 3rd ed.)|Partial or complete opacity on or in the lens or capsule of one or both eyes, impairing vision or causing blindness. The many kinds of cataract are classified by their morphology (size, shape, location) or etiology (cause and time of occurrence). (Dorland, 27th ed) (Experimental Factor Ontology, EFO_0001059)

Genes (3):
CRYAA, EPHA2, KLC1
